Gene set: GOBP_REGULATION_OF_RESPIRATORY_GASEOUS_EXCHANGE_BY_NERVOUS_SYSTEM_PROCESS
Species: Homo sapiens
Database: MSigDB 2026.2.Hs, GO biological process
Description: regulation of respiratory gaseous exchange by nervous system process
Exact source: GO:0002087

Members (6):
- ADORA1 (adenosine A1 receptor)
- ATP1A2 (ATPase Na+/K+ transporting subunit alpha 2)
- NLGN2 (neuroligin 2)
- NLGN3 (neuroligin 3)
- PHOX2B (paired like homeobox 2B)
- TSHZ3 (teashirt zinc finger homeobox 3)
